Organism: Homo sapiens
Source: DisGeNET, curated associations
Class: Neoplastic Process

Associated genes (41):
- BRIP1 (BRCA1 interacting DNA helicase 1): score 0.50; CGI, GENOMICS_ENGLAND; 1 papers
- AKT1 (AKT serine/threonine kinase 1): score 0.30; CGI; 0 papers
- AKT2 (AKT serine/threonine kinase 2): score 0.30; CGI; 0 papers
- BRCA1 (BRCA1 DNA repair associated): score 0.30; CGI; 0 papers
- BRAF (B-Raf proto-oncogene, serine/threonine kinase): score 0.30; CGI; 0 papers
- BRCA2 (BRCA2 DNA repair associated): score 0.30; CGI; 0 papers
- BTK (Bruton tyrosine kinase): score 0.30; CGI; 0 papers
- CASP8 (caspase 8): score 0.30; CGI; 0 papers
- CDKN1B (cyclin dependent kinase inhibitor 1B): score 0.30; CGI; 0 papers
- EP300 (EP300 lysine acetyltransferase): score 0.30; CGI; 0 papers
- ERBB2 (erb-b2 receptor tyrosine kinase 2): score 0.30; CGI; 0 papers
- ERBB4 (erb-b2 receptor tyrosine kinase 4): score 0.30; CGI; 0 papers
- ESR1 (estrogen receptor 1): score 0.30; CGI; 0 papers
- FGF3 (fibroblast growth factor 3): score 0.30; CGI; 0 papers
- FGF4 (fibroblast growth factor 4): score 0.30; CGI; 0 papers
- FGFR1 (fibroblast growth factor receptor 1): score 0.30; CGI; 0 papers
- GATA3 (GATA binding protein 3): score 0.30; CGI; 0 papers
- FOXA1 (forkhead box A1): score 0.30; CGI; 0 papers
- HRAS (HRas proto-oncogene, GTPase): score 0.30; CGI; 0 papers
- KRAS (KRas proto-oncogene, GTPase): score 0.30; CGI; 0 papers
- NOTCH1 (notch receptor 1): score 0.30; CGI; 0 papers
- NOTCH2 (notch receptor 2): score 0.30; CGI; 0 papers
- PDPK1 (3-phosphoinositide dependent protein kinase 1): score 0.30; CGI; 0 papers
- PIK3CA (phosphatidylinositol-4,5-bisphosphate 3-kinase catalytic subunit alpha): score 0.30; CGI; 0 papers
- PIK3CB (phosphatidylinositol-4,5-bisphosphate 3-kinase catalytic subunit beta): score 0.30; CGI; 0 papers
- PTEN (phosphatase and tensin homolog): score 0.30; CGI; 0 papers
- RB1 (RB transcriptional corepressor 1): score 0.30; CGI; 0 papers
- MAP2K4 (mitogen-activated protein kinase kinase 4): score 0.30; CGI; 0 papers
- SMARCD1 (SWI/SNF related BAF chromatin remodeling complex subunit D1): score 0.30; CGI; 0 papers
- TBX3 (T-box transcription factor 3): score 0.30; CGI; 0 papers
- TP53 (tumor protein p53): score 0.30; CGI; 0 papers
- ARID1A (AT-rich interaction domain 1A): score 0.30; CGI; 0 papers
- BAP1 (BRCA1 associated deubiquitinase 1): score 0.30; CGI; 0 papers
- INPP4B (inositol polyphosphate-4-phosphatase type II B): score 0.30; CGI; 0 papers
- HERC2 (HECT and RLD domain containing E3 ubiquitin protein ligase 2): score 0.30; CGI; 0 papers
- MAP3K13 (mitogen-activated protein kinase kinase kinase 13): score 0.30; CGI; 0 papers
- NCOR1 (nuclear receptor corepressor 1): score 0.30; CGI; 0 papers
- CHEK2 (checkpoint kinase 2): score 0.30; CGI; 0 papers
- PBRM1 (polybromo 1): score 0.30; CGI; 0 papers
- ARID1B (AT-rich interaction domain 1B): score 0.30; CGI; 0 papers
- PALB2 (partner and localizer of BRCA2): score 0.30; CGI; 0 papers

Disease: Neoplasm of uncertain or unknown behavior of breast
UMLS: C0496956
